# positive regulation of meiosis I (GO:0060903)

Organism: Caenorhabditis elegans
Source: WormEnrichr library Coexpression Predicted GO Biological Process 2018
Set type: genes predicted for the term from their co-expression with genes already linked to it

Genes (91):
- act-2 (Actin-2)
- ani-1 (Anillin-like protein 1)
- ani-2 (Anillin-like protein 2)
- ani-3 (Anillin-like protein 3)
- ari-1.4 (Ariadne domain-containing protein;RBR-type E3 ubiquitin transferase)
- asfl-1 (putative histone chaperone asf-1-like protein)
- cdc-48.1 (Transitional endoplasmic reticulum ATPase homolog 1)
- cec-10 (Chromo domain-containing protein)
- ced-3 (Cell death protein 3 subunit p17)
- cgh-1 (ATP-dependent RNA helicase cgh-1)
- chl-1 (ATP-dependent DNA helicase chl-1)
- com-1 (DNA endonuclease activator Ctp1 C-terminal domain-containing protein)
- cpb-1 (Cytoplasmic polyadenylation element-binding protein 1)
- cpb-3 (Cytoplasmic polyadenylation element-binding protein 3)
- cyk-4 (Rac GTPase-activating protein 1)
- daz-1 (DAZ protein 1)
- dna-2 (DNA replication ATP-dependent helicase/nuclease DNA2)
- dvc-1 (DNA-dependent metalloprotease dvc-1)
- ect-2 (Protein ECT2)
- F40F8.11 (NADAR domain-containing protein)
- fsn-1 (F-box/SPRY domain-containing protein 1)
- gla-3 (C3H1-type domain-containing protein)
- gld-3 (Defective in germ line development protein 3)
- gld-4 (Poly(A) RNA polymerase gld-4)
- glp-1 (glp-1/Notch intracellular domain)
- gon-14 (HAT C-terminal dimerization domain-containing protein)
- gtf-2E1 (HTH TFE/IIEalpha-type domain-containing protein)
- hcp-1 (HoloCentric chromosome binding Protein)
- hcp-2 (HoloCentric chromosome binding Protein)
- hcp-4 (HoloCentric chromosome binding Protein)
- hda-1 (Histone deacetylase 1)
- hsr-9 (Protein hsr-9)
- icp-1 (Inner centromere protein ARK-binding domain-containing protein)
- ifet-1 (Translational repressor ifet-1)
- immt-2 (MICOS complex subunit MIC60-2)
- inx-14 (Innexin-14)
- inx-22 (Innexin)
- K12D12.5 (RNase H domain-containing protein)
- lem-4 (Ankyrin repeat and LEM domain-containing protein 2 homolog)
- lex-1 (Tat-binding homolog 7)
- mcm-7 (DNA replication licensing factor MCM7)
- meg-1 (Protein meg-1)
- meg-2 (Protein meg-2)
- meg-3 (uncharacterized protein)
- meg-4 (J domain-containing protein)
- mex-1 (C3H1-type domain-containing protein)
- mex-5 (Zinc finger protein mex-5)
- mex-6 (Zinc finger protein mex-6)
- mre-11 (Double-strand break repair protein mre-11)
- natc-1 (Protein MAK10 homolog)
- nos-3 (Nanos-type domain-containing protein)
- npp-9 (Nuclear Pore complex Protein)
- ntl-2.2 (NOT2/NOT3/NOT5 C-terminal domain-containing protein)
- nxf-2 (Nuclear RNA export factor 2)
- oma-2 (CCCH-type zinc finger protein oma-2)
- orc-1 (Origin recognition complex subunit 1)
- pash-1 (DRBM domain-containing protein)
- plk-1 (Serine/threonine-protein kinase plk-1)
- plk-2 (Serine/threonine-protein kinase plk-2)
- pold-1 (DNA polymerase delta catalytic subunit)
- polh-1 (DNA polymerase eta)
- ptr-2 (SSD domain-containing protein)
- puf-5 (Pumilio domain-containing protein 5)
- puf-6 (Pumilio domain-containing protein 6)
- pup-2 (PAP-associated domain-containing protein)
- rad-51 (DNA repair protein RAD51 homolog)
- rcor-1 (REST corepressor rcor-1)
- rga-3 (Rho-GAP domain-containing protein)
- rga-4 (Rho-GAP domain-containing protein)
- rnp-8 (RRM domain-containing protein)
- rsa-2 (Regulator of spindle assembly protein 2)
- samp-1 (Transmembrane protein 201 homolog)
- sep-1 (Separin homolog sep-1)
- snpc-1.2 (SNAPc (Small Nuclear RNA Activating Complex) homolog)
- spd-2 (Spindle-defective protein 2)
- spn-4 (RRM domain-containing protein)
- srgp-1 (Rho-GAP domain-containing protein)
- such-1 (Suppressor of spindle checkpoint defect 1)
- sun-1 (Sun domain-containing protein 1)
- T12C9.7 (CYCLIN domain-containing protein;Cyclin-like domain-containing protein)
- tbp-1 (TATA-box-binding protein)
- tdpt-1 (5'-tyrosyl-DNA phosphodiesterase)
- tlk-1 (Protein kinase domain-containing protein;Serine/threonine-protein kinase tousled-like 1)
- tpxl-1 (TPX2 domain-containing protein)
- wago-4 (Argonaute protein wago-4)
- wee-1.3 (Membrane-associated tyrosine- and threonine-specific cdc2-inhibitory kinase wee-1.3)
- Y57A10A.31 (RING-type domain-containing protein)
- zif-1 (Zinc finger-interacting factor 1)
- zipt-7.1 (Zinc transporter zipt-7.1)
- zwl-1 (Protein zwilch homolog)
- zyg-12 (Zygote defective protein 12)
